all-trans retinal 3,4-desaturase activity
Homo sapiens, Gene Ontology annotations

Catalysis of the reaction: all-trans-retinal + 2 H+ + O2 + 2 reduced [adrenodoxin] = all-trans-3,4-didehydro retinal + 2 H2O + 2 oxidized [adrenodoxin].

Identifier: GO:0061897
Parent terms: is a oxidoreductase activity, acting on paired donors, with incorporation or reduction of molecular oxygen
Aspect: molecular function
Evidence codes: IBA biological aspect of ancestor; IDA direct assay

Genes annotated directly (1):
- CYP27C1 (cytochrome P450 family 27 subfamily C member 1): enables, IDA PMID:27059013; IBA
